GO term: lipoteichoic acid binding
Species: Macaca mulatta
Database: Gene Ontology annotations
Description: Binding to lipoteichoic acid.
Identifier: GO:0070891
Parent terms: is a carbohydrate derivative binding
Aspect: molecular function
Evidence codes: IEA electronic annotation

Genes annotated directly: enables, IEA (5):
TREM2 CD6 NLRP6 CD14 LBP
